# metachromatic leukodystrophy pathway

Organism: Rattus norvegicus
Source: Rat Genome Database Pathway Ontology annotations
Evidence codes: ISO sequence orthology

An autosomal recessive condition resulting from alterations in cerebroside metabolism due to defects in the cerebroside sulfatase enzyme.

Genes annotated directly: ISO from SMPDB (23):
- Enpp7 (ectonucleotide pyrophosphatase/phosphodiesterase 7)
- Ugt8 (UDP glycosyltransferase 8)
- Gla (galactosidase, alpha)
- Sptlc2 (serine palmitoyltransferase, long chain base subunit 2)
- Plpp1 (phospholipid phosphatase 1)
- Gal3st1 (galactose-3-O-sulfotransferase 1)
- Sphk2 (sphingosine kinase 2)
- Sgms1 (sphingomyelin synthase 1)
- Gba1 (glucosylceramidase beta 1)
- Acer3 (alkaline ceramidase 3)
- Sgpl1 (sphingosine-1-phosphate lyase 1)
- Degs2 (delta(4)-desaturase, sphingolipid 2)
- B4galt6 (beta-1,4-galactosyltransferase 6)
- Sgpp2 (sphingosine-1-phosphate phosphatase 2)
- Kdsr (3-ketodihydrosphingosine reductase)
- Galc (galactosylceramidase)
- Ugcg (UDP-glucose ceramide glucosyltransferase)
- Cerk (ceramide kinase)
- Sptlc1 (serine palmitoyltransferase, long chain base subunit 1)
- Acer1 (alkaline ceramidase 1)
- Neu3 (neuraminidase 3)
- Arsa (arylsulfatase A)
- Glb1 (galactosidase, beta 1)

Identifier: PW:0002532
Synonyms: arylsulfatase A deficiency pathway; deficiency of cerebroside-sulfatase pathway; metachromatic leukodystrophy disease pathway; Scholz cerebral sclerosis pathway; sulfatide lipoidosis pathway
Parent terms: is a sphingolipidosis pathway; is a hereditary central nervous system demyelinating disease pathway
